# aryl hydrocarbon receptor signaling pathway

Organism: Rattus norvegicus
Source: Rat Genome Database Pathway Ontology annotations
Evidence codes: ISO sequence orthology

The aryl hydrocarbon receptor (AhR) is a transcription factor whose ligands include a variety of aromatic hydrocarbons and which regulates the expression of phase I and phase II drug- and xenobiotic-metabolizing enzymes. Phase I enzymes convert otherwise inactive hydrocarbons into active metabolites with potential carcinogenic effects, thus rendering AhR a player in tumor initiation.

Genes annotated directly (2):
- Ahr (aryl hydrocarbon receptor): ISO PMID:10639156
- Arnt (aryl hydrocarbon receptor nuclear translocator): ISO PMID:1317062

Identifier: PW:0000370
Synonyms: AhR signaling pathway
Parent terms: is a cellular detoxification pathway; is a xenobiotic metabolic pathway; is a basic helix-loop-helix signaling pathway
